Organism: Sus scrofa
Source: Gene Ontology annotations
Aspect: biological process
Evidence codes: IEA electronic annotation

Genes annotated directly (2):
- F2RL1 (F2R like trypsin receptor 1): involved in, IEA
- STX4 (syntaxin 4): involved in, IEA

GO term: positive regulation of eosinophil degranulation
Any process that activates or increases the frequency, rate or extent of eosinophil degranulation.
Identifier: GO:0043311
Synonyms: positive regulation of eosinophil granule exocytosis; up regulation of eosinophil degranulation; up-regulation of eosinophil degranulation; upregulation of eosinophil degranulation
Parent terms: is a positive regulation of myeloid leukocyte mediated immunity; is a positive regulation of leukocyte degranulation; is a regulation of eosinophil degranulation; is a positive regulation of immune response
Regulates: positively regulates eosinophil degranulation
